Organism: Homo sapiens
Source: RegNetwork

Targets (4):
- DES (desmin)
- E2F1 (E2F transcription factor 1)
- SETDB1 (SET domain bifurcated histone lysine methyltransferase 1)
- VIM (vimentin)

Regulator: TRIM16 (tripartite motif containing 16)
